GO term: intermediate filament cytoskeleton organization
Species: Bos taurus
Database: Gene Ontology annotations
Description: A process that is carried out at the cellular level which results in the assembly, arrangement of constituent parts, or disassembly of cytoskeletal structures comprising intermediate filaments and their associated proteins.
Identifier: GO:0045104
Synonyms: intermediate filament cytoskeleton organisation
Parent terms: is a cytoskeleton organization; is a intermediate filament-based process
Child terms with annotated genes: intermediate filament polymerization or depolymerization (1); intermediate filament organization (61); neurofilament cytoskeleton organization (3); postsynaptic intermediate filament cytoskeleton organization (2)
Aspect: biological process
Evidence codes: IBA biological aspect of ancestor; IEA electronic annotation; ISS sequence or structural similarity

Genes annotated directly (6):
- CSNK1A1 (casein kinase 1 alpha 1): involved in, ISS
- DSP (desmoplakin): involved in, IEA; IBA
- EVPL (envoplakin): involved in, IEA; IBA
- KRT18 (keratin 18): involved in, IBA; IEA
- PPL (periplakin): involved in, IEA; IBA
- SACK1H (scaffolding CK1 anchoring protein H): involved in, IBA; IEA

Genes annotated directly: involved in, IEA (8):
DST, EPPK1, KRT3, KRT74, MACF1, PLEC, SYNM, TOR1A

Further genes annotated to more specific terms (58):
- VIM (vimentin)
- KRT2 (keratin 2)
- KRT9 (keratin 9)
- KRT1 (keratin 1)
- KRT14 (keratin 14)
- BBLN (bublin coiled coil protein)
- KRT13 (keratin 13)
- KRT39 (keratin 39)
- TCHH (trichohyalin)
- NEFL (neurofilament light chain)
- KRT83 (keratin 83)
- PRPH (peripherin)
- KRT7 (keratin 7)
- LOC507184 (keratin, type II microfibrillar, component 7C-like)
- NEFH (neurofilament heavy chain)
- KRT26 (keratin 26)
- KRT72 (keratin 72)
- KRT71 (keratin 71)
- GFAP (glial fibrillary acidic protein)
- KRT79 (keratin 79)
- KRT27 (keratin 27)
- KRT10 (keratin 10)
- KRT42 (keratin 42)
- KRT84 (keratin 84)
- KRT5 (keratin 5)
- KRT36 (keratin 36)
- BFSP2 (beaded filament structural protein 2)
- AGFG2 (ArfGAP with FG repeats 2)
- KRT80 (keratin 80)
- KRT73 (keratin 73)
- KLHL24 (kelch like family member 24)
- KRT75 (keratin 75)
- KRT81 (keratin 81)
- KRT28 (keratin 28)
- MTM1 (myotubularin 1)
- NEFM (neurofilament medium chain)
- KRT37 (keratin 37)
- KRT24 (keratin 24)
- ATF2 (activating transcription factor 2)
- AGFG1 (ArfGAP with FG repeats 1)
- KRT25 (keratin 25)
- KRT8 (keratin 8)
- KRT86 (keratin 86)
- KRT20 (keratin 20)
- KRT17 (keratin 17)
- DES (desmin)
- KRT40 (keratin 40)
- INA (internexin neuronal intermediate filament protein alpha)
- LOC787600 (keratin, type II cuticular Hb1)
- LOC100336907 (keratin, type II cytoskeletal 2 oral)
- KRT35 (keratin 35)
- KRT12 (keratin 12)
- BFSP1 (beaded filament structural protein 1)
- KRT78 (keratin 78)
- SOD1 (superoxide dismutase 1)
- KRT23 (keratin 23)
- KRT19 (keratin 19)
- KRT77 (keratin 77)
